Organism: Mus musculus
Source: miEAA, GO Annotations indirect mature

microRNAs (113):
mmu-miR-205-5p, mmu-miR-709, mmu-miR-362-5p, mmu-miR-467f, mmu-miR-712-5p, mmu-miR-881-3p, mmu-miR-9-5p, mmu-miR-7b-5p, mmu-miR-15a-5p, mmu-miR-669c-3p, mmu-miR-139-5p, mmu-miR-5101, mmu-miR-1894-3p, mmu-miR-34a-5p, mmu-miR-669m-3p, mmu-miR-291a-3p, mmu-miR-669b-5p, mmu-miR-3085-3p, mmu-miR-29b-1-5p, mmu-miR-1929-5p, mmu-miR-1a-3p, mmu-miR-466l-5p, mmu-miR-3084-3p, mmu-miR-302d-3p, mmu-let-7e-5p,
mmu-miR-133a-3p, mmu-miR-875-5p, mmu-miR-295-3p, mmu-miR-206-3p, mmu-miR-124-3p, mmu-miR-29a-3p, mmu-miR-5119, mmu-miR-494-3p, mmu-miR-294-3p, mmu-miR-3076-5p, mmu-miR-541-5p, mmu-miR-302a-3p, mmu-miR-466d-3p, mmu-miR-3074-2-3p, mmu-miR-1933-3p, mmu-miR-132-3p, mmu-miR-467g, mmu-miR-5135, mmu-miR-324-3p, mmu-miR-3065-5p, mmu-miR-155-5p, mmu-miR-105, mmu-miR-5127, mmu-miR-669e-5p, mmu-miR-3082-5p,
mmu-miR-3473c, mmu-miR-5125, mmu-miR-30e-5p, mmu-miR-5113, mmu-miR-31-5p, mmu-miR-431-5p, mmu-miR-127-3p, mmu-miR-24-3p, mmu-miR-1247-5p, mmu-miR-743b-5p, mmu-miR-466o-3p, mmu-miR-1903, mmu-miR-495-3p, mmu-miR-340-5p, mmu-miR-362-3p, mmu-miR-142a-5p, mmu-miR-677-5p, mmu-miR-136-5p, mmu-miR-466k, mmu-miR-29b-3p, mmu-miR-466i-3p, mmu-let-7i-5p, mmu-miR-302b-3p, mmu-miR-150-5p, mmu-miR-706,
mmu-miR-298-5p, mmu-miR-19b-3p, mmu-miR-466a-3p, mmu-miR-3102-5p, mmu-miR-466m-3p, mmu-miR-3105-5p, mmu-miR-511-3p, mmu-miR-3110-5p, mmu-miR-466n-3p, mmu-miR-26a-5p, mmu-miR-1958, mmu-miR-3064-5p, mmu-miR-466f-3p, mmu-miR-466d-5p, mmu-miR-128-3p, mmu-miR-582-5p, mmu-miR-34b-5p, mmu-miR-223-3p, mmu-miR-329-3p, mmu-miR-1192, mmu-miR-466e-3p, mmu-miR-669f-3p, mmu-miR-335-3p, mmu-miR-330-5p, mmu-miR-129-5p,
mmu-miR-1968-5p, mmu-miR-181a-5p, mmu-miR-129-1-3p, mmu-miR-466i-5p, mmu-let-7b-5p, mmu-miR-148a-3p, mmu-miR-301b-3p, mmu-miR-297b-3p, mmu-miR-149-5p, mmu-miR-129-2-3p, mmu-miR-466q, mmu-miR-34c-5p, mmu-miR-511-5p

microRNA set: Rho protein signal transduction (GO:0007266)
